# Renal hypoplasia

Organism: Homo sapiens
Source: Human Phenotype Ontology gene annotations

Hypoplasia of the kidney.

Genes with this phenotype in their diseases (140):
- ATPAF2 (ATP synthase mitochondrial F1 complex assembly factor 2): Isolated ATP synthase deficiency (ORPHA:254913, occasional); mitochondrial complex V (ATP synthase) deficiency, nuclear type 1 (OMIM:604273, 1/1)
- SLC30A9 (solute carrier family 30 member 9): psychomotor regression-oculomotor apraxia-movement disorder-nephropathy syndrome (OMIM:617595, 1/1)
- SEC61A1 (SEC61 translocon subunit alpha 1): severe congenital neutropenia 11 (OMIM:620674, 1/1)
- FKBP6 (FKBP prolyl isomerase family member 6 (inactive)): Williams syndrome (ORPHA:904, occasional)
- FREM2 (FRAS1 related extracellular matrix 2): Fraser syndrome 2 (OMIM:617666)
- PDE6D (phosphodiesterase 6D): Joubert syndrome 22 (OMIM:615665, 1/3)
- KCTD1 (potassium channel tetramerization domain containing 1): scalp-ear-nipple syndrome (OMIM:181270, 4/15)
- CLIP2 (CAP-Gly domain containing linker protein 2): Williams syndrome (ORPHA:904, occasional)
- PQBP1 (polyglutamine binding protein 1): Renpenning syndrome (OMIM:309500, occasional)
- SRRM2 (serine/arginine repetitive matrix 2): intellectual developmental disorder, autosomal dominant 72 (OMIM:620439, 1/22)
- ARID1B (AT-rich interaction domain 1B): Coffin-Siris syndrome 1 (OMIM:135900)
- COMT (catechol-O-methyltransferase): 22q11.2 deletion syndrome (ORPHA:567, frequent)
- PUF60 (poly(U) binding splicing factor 60): Intellectual disability-cardiac anomalies-short stature-joint laxity syndrome (ORPHA:508498, occasional); 8q24.3 microdeletion syndrome (OMIM:615583)
- PIK3CA (phosphatidylinositol-4,5-bisphosphate 3-kinase catalytic subunit alpha): CLOVES syndrome (OMIM:612918, 2/6)
- ARVCF (ARVCF delta catenin family member): 22q11.2 deletion syndrome (ORPHA:567, frequent)
- STRA6 (signaling receptor and transporter of retinol STRA6): microphthalmia, syndromic 9 (OMIM:601186); Matthew-Wood syndrome (ORPHA:2470, occasional)
- IFT80 (intraflagellar transport 80): Short rib-polydactyly syndrome, Verma-Naumoff type (ORPHA:93271, frequent)
- LIMK1 (LIM domain kinase 1): Williams syndrome (ORPHA:904, occasional)
- HNF1B (HNF1 homeobox B): renal cysts and diabetes syndrome (OMIM:137920, 1/23)
- DYNC2I2 (dynein 2 intermediate chain 2): Short rib-polydactyly syndrome, Verma-Naumoff type (ORPHA:93271, frequent)
- COX14 (cytochrome c oxidase assembly factor COX14): mitochondrial complex IV deficiency, nuclear type 10 (OMIM:619053, 1/1)
- NOTCH2 (notch receptor 2): Alagille syndrome due to a NOTCH2 point mutation (OMIM:610205)
- INTU (inturned planar cell polarity protein): orofaciodigital syndrome 17 (OMIM:617926, 1/1)
- DLL4 (delta like canonical Notch ligand 4): Adams-Oliver syndrome 6 (OMIM:616589, 1/23)
- MLXIPL (MLX interacting protein like): Williams-Beuren syndrome (OMIM:194050)
- ATP5F1A (ATP synthase F1 subunit alpha): Isolated ATP synthase deficiency (ORPHA:254913, occasional)
- FANCL (FA complementation group L): Fanconi anemia complementation group L (OMIM:614083, occasional)
- NODAL (nodal growth differentiation factor): heterotaxy, visceral, 5, autosomal (OMIM:270100, 1/35)
- FAT4 (FAT atypical cadherin 4): van Maldergem syndrome 2 (OMIM:615546, 6/6); Cerebrofacioarticular syndrome (ORPHA:314679, frequent)
- CHD7 (chromodomain helicase DNA binding protein 7): CHARGE syndrome (OMIM:214800)
- HSPA9 (heat shock protein family A (Hsp70) member 9): even-plus syndrome (OMIM:616854)
- FBXW11 (F-box and WD repeat domain containing 11): neurodevelopmental, jaw, eye, and digital syndrome (OMIM:618914, 1/7)
- ATRX (ATRX chromatin remodeler): intellectual disability-hypotonic facies syndrome, X-linked, 1 (OMIM:309580)
- ZPR1 (ZPR1 zinc finger): growth restriction, hypoplastic kidneys, alopecia, and distinctive facies (OMIM:619321, 4/4)
- REN (renin): familial juvenile hyperuricemic nephropathy type 2 (OMIM:613092)
- GTF2IRD1 (GTF2I repeat domain containing 1): Williams syndrome (ORPHA:904, occasional)
- BCOR (BCL6 corepressor): microphthalmia, syndromic 1 (OMIM:309800)
- ATP5PO (ATP synthase peripheral stalk subunit OSCP): Isolated ATP synthase deficiency (ORPHA:254913, occasional)
- JMJD1C (jumonji domain containing 1C): 22q11.2 deletion syndrome (ORPHA:567, frequent)
- MT-ATP6 (mitochondrially encoded ATP synthase 6): Isolated ATP synthase deficiency (ORPHA:254913, occasional)
- ATP5F1D (ATP synthase F1 subunit delta): Isolated ATP synthase deficiency (ORPHA:254913, occasional)
- DYNC2I1 (dynein 2 intermediate chain 1): Short rib-polydactyly syndrome, Verma-Naumoff type (ORPHA:93271, frequent)
- NCAPG2 (non-SMC condensin II complex subunit G2): Khan-Khan-Katsanis syndrome (OMIM:618460, 2/2)
- H4C3 (H4 clustered histone 3): Tessadori-van Haaften neurodevelopmental syndrome 1 (OMIM:619758, 1/3)
- DSTYK (dual serine/threonine and tyrosine protein kinase): congenital anomalies of kidney and urinary tract 1 (OMIM:610805, 6/12)
- KIF14 (kinesin family member 14): lethal fetal cerebrorenogenitourinary agenesis/hypoplasia syndrome (OMIM:616258, 1/2); microcephaly 20, primary, autosomal recessive (OMIM:617914, 1/9)
- BUD23 (BUD23 rRNA methyltransferase and ribosome maturation factor): Williams syndrome (ORPHA:904, occasional)
- MT-ATP8 (mitochondrially encoded ATP synthase 8): Isolated ATP synthase deficiency (ORPHA:254913, occasional)
- ROBO2 (roundabout guidance receptor 2): vesicoureteral reflux 2 (OMIM:610878)
- METTL27 (methyltransferase like 27): Williams syndrome (ORPHA:904, occasional)
- ATN1 (atrophin 1): congenital hypotonia, epilepsy, developmental delay, and digital anomalies (OMIM:618494, 1/8)
- CEP120 (centrosomal protein 120): short-rib thoracic dysplasia 13 with or without polydactyly (OMIM:616300)
- TMEM67 (transmembrane protein 67): Senior-Boichis syndrome (ORPHA:84081, frequent)
- TBX1 (T-box transcription factor 1): 22q11.2 deletion syndrome (ORPHA:567, frequent)
- FGFR2 (fibroblast growth factor receptor 2): Lacrimoauriculodentodigital syndrome (ORPHA:2363, very rare)
- NAA10 (N-alpha-acetyltransferase 10, NatA catalytic subunit): microphthalmia, syndromic 1 (OMIM:309800)
- JAG1 (jagged canonical Notch ligand 1): Alagille syndrome due to a JAG1 point mutation (OMIM:118450)
- WDR35 (WD repeat domain 35): Short rib-polydactyly syndrome, Verma-Naumoff type (ORPHA:93271, frequent); short-rib thoracic dysplasia 7 with or without polydactyly (OMIM:614091)
- LRP4 (LDL receptor related protein 4): Cenani-Lenz syndactyly syndrome (OMIM:212780, 3/12)
- MUC1 (mucin 1, cell surface associated): tubulointerstitial kidney disease, autosomal dominant, 2 (OMIM:174000)
- PAX2 (paired box 2): Renal hypoplasia, bilateral (ORPHA:97362, very frequent); Renal coloboma syndrome (ORPHA:1475, frequent); focal segmental glomerulosclerosis 7 (OMIM:616002, 1/18); 1 more
- AFF3 (ALF transcription elongation factor 3): KINSSHIP syndrome (OMIM:619297, 1/18)
- B3GLCT (beta 3-glucosyltransferase): Peters plus syndrome (OMIM:261540)
- PRIM1 (DNA primase subunit 1): primordial dwarfism-immunodeficiency-lipodystrophy syndrome (OMIM:620005, 1/5)
- ERCC8 (ERCC excision repair 8, CSA ubiquitin ligase complex subunit): Cockayne syndrome type 3 (ORPHA:90324, very rare)
- RMND1 (required for meiotic nuclear division 1 homolog): combined oxidative phosphorylation defect type 11 (OMIM:614922)
- TBL2 (transducin beta like 2): Williams syndrome (ORPHA:904, occasional)
- BMP4 (bone morphogenetic protein 4): microphthalmia with brain and digit anomalies (OMIM:607932)
- PPP1R15B (protein phosphatase 1 regulatory subunit 15B): microcephaly, short stature, and impaired glucose metabolism 2 (OMIM:616817, occasional)
- FANCF (FA complementation group F): Fanconi anemia complementation group F (OMIM:603467, 1/3)
- FGFR3 (fibroblast growth factor receptor 3): Lacrimoauriculodentodigital syndrome (ORPHA:2363, very rare)
- TMEM270 (transmembrane protein 270): Williams syndrome (ORPHA:904, occasional)
- DACT1 (dishevelled binding antagonist of beta catenin 1): Townes-Brocks syndrome (ORPHA:857, occasional)
- SALL1 (spalt like transcription factor 1): Townes-Brocks syndrome 1 (OMIM:107480, 1/8); Townes-Brocks syndrome (ORPHA:857, occasional)
- VPS37D (VPS37D subunit of ESCRT-I): Williams syndrome (ORPHA:904, occasional)
- FBXO22 (F-box protein 22): Tayoun-Maawali syndrome (OMIM:621184, 2/3)
- TRRAP (transformation/transcription domain associated protein): developmental delay with or without dysmorphic facies and autism (OMIM:618454, 4/24)
- RAD21 (RAD21 cohesin complex component): Mungan syndrome (OMIM:611376)
- KCNJ2 (potassium inwardly rectifying channel subfamily J member 2): Andersen-Tawil syndrome (ORPHA:37553, very rare)
- GP1BB (glycoprotein Ib platelet subunit beta): 22q11.2 deletion syndrome (ORPHA:567, frequent)
- MBTPS2 (membrane bound transcription factor peptidase, site 2): BRESEK syndrome (ORPHA:85284, very frequent)
- NFIA (nuclear factor I A): brain malformations with or without urinary tract defects (OMIM:613735)
- ERCC6 (ERCC excision repair 6, chromatin remodeling factor): Cockayne syndrome type 3 (ORPHA:90324, very rare)
- RFWD3 (ring finger and WD repeat domain 3): Fanconi anemia, complementation group W (OMIM:617784)
- NCF1 (neutrophil cytosolic factor 1): Williams syndrome (ORPHA:904, occasional)
- LEMD3 (LEM domain containing 3): 12q14 microdeletion syndrome (ORPHA:94063, occasional)
- RFC2 (replication factor C subunit 2): Williams syndrome (ORPHA:904, occasional)
- EIF4H (eukaryotic translation initiation factor 4H): Williams syndrome (ORPHA:904, occasional)
- KCNJ5 (potassium inwardly rectifying channel subfamily J member 5): Andersen-Tawil syndrome (ORPHA:37553, very rare)
- WDR19 (WD repeat domain 19): asphyxiating thoracic dystrophy 5 (OMIM:614376, 1/1); nephronophthisis 13 (OMIM:614377, 3/4)
- GTF2IRD2 (GTF2I repeat domain containing 2): Williams syndrome (ORPHA:904, occasional)
- HMGA2 (high mobility group AT-hook 2): 12q14 microdeletion syndrome (ORPHA:94063, occasional)
- RREB1 (ras responsive element binding protein 1): 22q11.2 deletion syndrome (ORPHA:567, frequent)
- BAZ1B (bromodomain adjacent to zinc finger domain 1B): Williams syndrome (ORPHA:904, occasional)
- NIPBL (NIPBL cohesin loading factor): Cornelia de Lange syndrome 1 (OMIM:122470, occasional)
- DYNC2H1 (dynein cytoplasmic 2 heavy chain 1): Short rib-polydactyly syndrome, Verma-Naumoff type (ORPHA:93271, frequent)
- KYNU (kynureninase): vertebral, cardiac, renal, and limb defects syndrome 2 (OMIM:617661, 1/2)
- NRIP1 (nuclear receptor interacting protein 1): congenital anomalies of kidney and urinary tract 3 (OMIM:618270, 2/7)
- PRMT7 (protein arginine methyltransferase 7): short stature-brachydactyly-obesity-global developmental delay syndrome (OMIM:617157, 1/1); Short stature-brachydactyly-obesity-global developmental delay syndrome (ORPHA:464288, occasional)
- ZNF699 (zinc finger protein 699): DEGCAGS syndrome (OMIM:619488, 1/13)
- RERE (arginine-glutamic acid dipeptide repeats): neurodevelopmental disorder with or without anomalies of the brain, eye, or heart (OMIM:616975, 1/1)
- UMOD (uromodulin): familial juvenile hyperuricemic nephropathy type 1 (OMIM:162000, 17/33)
- DNAJC30 (DnaJ heat shock protein family (Hsp40) member C30): Williams syndrome (ORPHA:904, occasional)
- MDM2 (MDM2 proto-oncogene): lessel-kubisch syndrome (OMIM:618681, 1/1)
- GLI3 (GLI family zinc finger 3): Pallister-Hall syndrome (OMIM:146510)
- DCHS1 (dachsous cadherin-related 1): van Maldergem syndrome 1 (OMIM:601390, 3/4); Cerebrofacioarticular syndrome (ORPHA:314679, frequent)
- STX1A (syntaxin 1A): Williams syndrome (ORPHA:904, occasional)
- GTF2I (general transcription factor IIi): Williams syndrome (ORPHA:904, occasional)
- HIRA (histone cell cycle regulator): 22q11.2 deletion syndrome (ORPHA:567, frequent)
- FGF10 (fibroblast growth factor 10): Lacrimoauriculodentodigital syndrome (ORPHA:2363, very rare)
- DCDC2 (doublecortin domain containing 2): Senior-Boichis syndrome (ORPHA:84081, frequent)
- CEP55 (centrosomal protein 55): multinucleated neurons-anhydramnios-renal dysplasia-cerebellar hypoplasia-hydranencephaly syndrome (OMIM:236500)
- TBC1D32 (TBC1 domain family member 32): Alsahan-Harris syndrome (OMIM:621307, 1/7)
- IFT27 (intraflagellar transport 27): Bardet-Biedl syndrome 19 (OMIM:615996, 2/23)
- HAAO (3-hydroxyanthranilate 3,4-dioxygenase): vertebral, cardiac, renal, and limb defects syndrome 1 (OMIM:617660, 2/2)
- SKIC2 (SKI2 subunit of superkiller complex): Trichohepatoenteric syndrome (ORPHA:84064, very rare)
- RNU4ATAC (RNA, U4atac small nuclear): microcephalic osteodysplastic primordial dwarfism type I (OMIM:210710)
- GEMIN4 (gem nuclear organelle associated protein 4): neurodevelopmental disorder with microcephaly, cataracts, and renal abnormalities (OMIM:617913)
- ITPR1 (inositol 1,4,5-trisphosphate receptor type 1): spinocerebellar ataxia type 29 (OMIM:117360, 1/1)
- SALL4 (spalt like transcription factor 4): Duane-radial ray syndrome (OMIM:607323)
- DHCR7 (7-dehydrocholesterol reductase): Smith-Lemli-Opitz syndrome (OMIM:270400)
- WNT7B (Wnt family member 7B): Matthew-Wood syndrome (ORPHA:2470, occasional)
- RAP1B (RAP1B, member of RAS oncogene family): thrombocytopenia 11 with multiple congenital anomalies and dysmorphic facies (OMIM:620654, 1/1)
- UFD1 (ubiquitin recognition factor in ER associated degradation 1): 22q11.2 deletion syndrome (ORPHA:567, frequent)
- ELN (elastin): Williams syndrome (ORPHA:904, occasional); Williams-Beuren syndrome (OMIM:194050)
- PIEZO2 (piezo type mechanosensitive ion channel component 2): Marden-Walker syndrome (OMIM:248700)
- PBX1 (PBX homeobox 1): Renal hypoplasia, bilateral (ORPHA:97362, very frequent); congenital anomalies of kidney and urinary tract syndrome with or without hearing loss, abnormal ears, or developmental delay (OMIM:617641, 3/5)
- ARL6 (ARF like GTPase 6): Bardet-Biedl syndrome 3 (OMIM:600151, 1/12)
- TBX18 (T-box transcription factor 18): congenital anomalies of kidney and urinary tract 2 (OMIM:143400, 1/12)
- FRAS1 (Fraser extracellular matrix complex subunit 1): Fraser syndrome 1 (OMIM:219000)
- SEC24C (SEC24 homolog C, COPII component): 22q11.2 deletion syndrome (ORPHA:567, frequent)
- ATP5MK (ATP synthase membrane subunit k): Isolated ATP synthase deficiency (ORPHA:254913, occasional)
- TBX3 (T-box transcription factor 3): Ulnar-mammary syndrome (ORPHA:3138, occasional)
- MYOD1 (myogenic differentiation 1): myopathy, congenital, with diaphragmatic defects, respiratory insufficiency, and dysmorphic facies (OMIM:618975, 1/1)
- ATP5F1E (ATP synthase F1 subunit epsilon): Isolated ATP synthase deficiency (ORPHA:254913, occasional)
- TXNL4A (thioredoxin like 4A): choanal atresia-hearing loss-cardiac defects-craniofacial dysmorphism syndrome (OMIM:608572)
- RPS19 (ribosomal protein S19): Diamond-Blackfan anemia 1 (OMIM:105650, 2/55)
- XRCC4 (X-ray repair cross complementing 4): short stature, microcephaly, and endocrine dysfunction (OMIM:616541, 1/5)
- FANCI (FA complementation group I): Fanconi anemia complementation group I (OMIM:609053, 1/3)
- SKIC3 (SKI3 subunit of superkiller complex): Trichohepatoenteric syndrome (ORPHA:84064, very rare)

Genes in whose patients this phenotype was looked for and not seen (2):
- KDM6A : Kabuki syndrome 1 (OMIM:147920, 0/4)
- KMT2D : Kabuki syndrome 1 (OMIM:147920, 0/4)

Further genes annotated to more specific terms (11):
- H4C5 (H4 clustered histone 5)
- PLXNA1 (plexin A1)
- NSD2 (nuclear receptor binding SET domain protein 2)
- MCM5 (minichromosome maintenance complex component 5)
- CENPF (centromere protein F)
- KDM6A (lysine demethylase 6A)
- KMT2D (lysine methyltransferase 2D)
- SIX5 (SIX homeobox 5)
- HRAS (HRas proto-oncogene, GTPase)
- C2CD3 (C2 domain containing 3 centriole elongation regulator)
- ALDH3A2 (aldehyde dehydrogenase 3 family member A2)

Identifier: HP:0000089
Synonyms: Hypoplastic kidney; Hypoplastic kidneys; Small kidneys; Underdeveloped kidneys
Parent terms: is a Renal hypoplasia/aplasia
Child terms with annotated genes: Unilateral renal hypoplasia (7); Bilateral renal hypoplasia (7)
